Transcription factor: ZSCAN9 (zinc finger and SCAN domain containing 9) (part 2 of 2)
Species: Homo sapiens
Database: TFLink, small- and large-scale evidence

Targets, continued:
MYCN, MYD88, MYDGF, MYH10, MYL6, MYLIP, MYNN, MYO15A, MYO18A, MYO19, MYO1A, MYO1B, MYO5C, MYO6, MYO7A, MYO9B, MYOM1, MYOM3, MZT1, MZT2A, MZT2B, N4BP1, NAA20, NAA30, NAA60,
NAB1, NABP1, NABP2, NACA, NADK2, NAE1, NAF1, NAGK, NAGLU, NAGPA, NAGS, NANOS1, NANS, NAPA, NAPG, NAT9, NAV2, NBAS, NBEAL2, NBPF9, NCAPD2, NCAPD3, NCAPH2, NCBP2, NCBP2AS2,
NCBP3, NCEH1, NCK1, NCKAP5L, NCOA1, NCOA3, NCOA4, NCOR2, NCR3LG1, NCSTN, NDE1, NDEL1, NDOR1, NDST2, NDUFA12, NDUFA13, NDUFA2, NDUFA7, NDUFAB1, NDUFAF1, NDUFAF4, NDUFAF5, NDUFAF6, NDUFAF7, NDUFB2,
NDUFB3, NDUFB9, NDUFC2, NDUFC2-KCTD14, NDUFS1, NDUFS2, NDUFS3, NDUFS4, NDUFS7, NDUFV2, NECAB3, NECAP1, NECAP2, NECTIN1, NECTIN3, NEDD4, NEDD4L, NEDD9, NEIL2, NEIL3, NEK1, NEK10, NEK3, NEK5, NEK7,
NEK8, NEK9, NELFB, NELFCD, NELFE, NEMF, NEMP2, NENF, NEO1, NES, NET1, NEU1, NEU3, NEU4, NEURL2, NEURL3, NEURL4, NEUROD4, NF2, NFAT5, NFATC3, NFE2L1, NFE2L2, NFIA, NFIB,
NFKB2, NFKBIA, NFKBID, NFS1, NFX1, NFYB, NFYC, NGEF, NGFR, NGLY1, NGRN, NHERF1, NHERF2, NHLRC1, NHSL1, NHSL3, NIBAN2, NICN1, NID1, NIFK, NIN, NINJ1, NIP7, NIPA1, NIPAL1,
NIPBL, NIPSNAP2, NIPSNAP3A, NIPSNAP3B, NISCH, NIT2, NKAIN1, NKAIN4, NKAP, NKAPD1, NKD1, NKIRAS1, NKIRAS2, NKRF, NLE1, NLK, NLRC4, NLRC5, NMB, NMBR, NME1, NME2, NME4, NME6, NMNAT1,
NMT1, NOC2L, NOC3L, NOC4L, NOCT, NOD1, NOL10, NOL11, NOL12, NOL3, NOL4L, NOLC1, NOM1, NOMO2, NOMO3, NONO, NOP10, NOP14, NOP58, NOP9, NOS3, NOSIP, NOTUM, NOX5, NOXA1,
NPAT, NPC2, NPDC1, NPHP1, NPHP3, NPIPB2, NPLOC4, NPM1, NPM2, NPPB, NPRL3, NPTN, NQO2, NR1D1, NR1H2, NR1H3, NR2C2, NR2C2AP, NR2F1, NR2F6, NR4A1, NR6A1, NRAS, NRBP1, NRDC,
NRF1, NRIP1, NRIP3, NRN1L, NRP1, NSA2, NSD2, NSD3, NSFL1C, NSG2, NSL1, NSMCE2, NSMF, NSUN4, NSUN5, NSUN6, NT5C, NT5C2, NT5DC2, NT5E, NTAN1, NTAQ1, NTMT1, NUBP1, NUBPL,
NUDC, NUDT1, NUDT21, NUDT22, NUDT3, NUDT7, NUDT9, NUF2, NUFIP2, NUMB, NUP107, NUP133, NUP153, NUP160, NUP188, NUP214, NUP35, NUP43, NUP50, NUP54, NUP58, NUP62, NUP88, NUP93, NUP98,
NUPR1, NUS1, NUTF2, NUTM1, NXF1, NXN, NXPH1, NXT1, NXT2, OAT, OAZ1, OAZ3, OBI1, OBSCN-AS1, OBSL1, OCRL, ODC1, OGDH, OGDHL, OGFOD1, OGFOD2, OGFOD3, OGT, ONECUT1, ONECUT2,
OPA1, OPLAH, OPRM1, ORC1, ORC3, ORC6, ORM1, ORMDL2, ORMDL3, OSBP, OSBP2, OSBPL6, OSBPL7, OSBPL8, OSCP1, OSER1, OSGEPL1, OSGIN1, OSMR, OSTC, OTOP2, OTUB1, OTUD1, OTUD3, OTUD4,
OTUD7B, OVCA2, OXA1L, OXR1, OXSM, P2RX6, P2RX7, P2RY8, P4HA1, P4HB, PA2G4, PAAT, PABIR2, PABPC1, PABPC1L, PABPC4, PABPN1, PACSIN2, PACSIN3, PAFAH1B1, PAFAH1B2, PAFAH1B3, PAFAH2, PAICS, PAIP2,
PAK2, PALM, PALM2AKAP2, PAM16, PAN2, PAN3, PANX1, PAOX, PAPSS1, PAQR4, PARD6B, PARG, PARL, PARN, PARP1, PARP10, PARP16, PARP2, PARP9, PASK, PATL2, PATZ1, PAWR, PAXBP1, PAXIP1,
PAXX, PBK, PBX3, PC, PCBD2, PCBP2, PCCB, PCDH1, PCDH9, PCDHB13, PCDHB2, PCED1A, PCF11, PCGF2, PCGF3, PCGF5, PCID2, PCIF1, PCK1, PCK2, PCLAF, PCM1, PCMTD1, PCNP, PCNX3,
PCNX4, PCSK1, PCSK4, PCSK5, PCTP, PCYT1A, PDCD2L, PDCD4, PDCD7, PDE4C, PDE6D, PDE8A, PDGFB, PDGFC, PDGFRB, PDHB, PDHX, PDIA5, PDIA6, PDK1, PDK4, PDLIM1, PDLIM5, PDLIM7, PDPR,
PDS5A, PDS5B, PDSS1, PDXDC1, PDXK, PDZD2, PDZD8, PDZD9, PDZK1, PDZK1IP1, PEAK3, PEBP1, PEBP4, PELI1, PELP1, PER1, PER2, PET100, PET117, PEX10, PEX11A, PEX13, PEX2, PEX3, PEX5L,
PFAS, PFDN5, PFKFB2, PFKFB4, PFN1, PFN2, PGAM5, PGAP2, PGBD4, PGBD5, PGD, PGGT1B, PGK1, PGM1, PGM2L1, PGP, PGRMC1, PGRMC2, PGS1, PHB1, PHB2, PHF1, PHF10, PHF19, PHF21A,
PHF5A, PHF6, PHF7, PHKB, PHKG2, PHLDA1, PHLPP1, PHLPP2, PHRF1, PHTF1, PHTF2, PHYH, PHYHIPL, PIAS2, PIAS4, PICALM, PIDD1, PIERCE1, PIERCE2, PIEZO2, PIGB, PIGBOS1, PIGF, PIGG, PIGK,
PIGL, PIGN, PIGO, PIGQ, PIGT, PIGU, PIGV, PIGW, PIH1D2, PIK3C2B, PIK3CA, PIK3IP1, PIK3R1, PIK3R3, PIK3R4, PIM1, PIM2, PIM3, PINK1, PIP4P1, PIP4P2, PIP5K1A, PIP5K1C, PITHD1, PITPNC1,
PITX1, PJA2, PKIA, PKIG, PKLR, PKMYT1, PKP4, PLA2G4B, PLA2G4C, PLA2G4D, PLAA, PLAG1, PLCD3, PLCG1, PLCG2, PLCXD1, PLCXD2, PLEC, PLEKHA1, PLEKHA3, PLEKHA5, PLEKHB2, PLEKHG3, PLEKHG4, PLEKHH1,
PLEKHH2, PLEKHJ1, PLEKHM1, PLEKHM3, PLEKHO2, PLGRKT, PLIN4, PLIN5, PLK1, PLK4, PLOD1, PLOD2, PLPP3, PLPP5, PLPP6, PLPPR1, PLS1, PLSCR1, PLSCR3, PLSCR4, PLXDC1, PLXNB1, PMM1, PMM2, PMPCA,
PMPCB, PMS2, PNKD, PNMT, PNPLA3, PNPO, PNRC1, PNRC2, POC1B, POC1B-GALNT4, PODXL2, POFUT3, POFUT4, POGK, POLD4, POLDIP2, POLDIP3, POLE4, POLG, POLH, POLI, POLK, POLM, POLN, POLQ,
POLR1A, POLR1C, POLR1D, POLR1F, POLR1G, POLR1H, POLR2A, POLR2B, POLR2C, POLR2D, POLR2H, POLR2I, POLR2J, POLR2L, POLR2M, POLR3B, POLR3D, POLR3E, POLR3F, POLR3G, POLR3H, POLRMT, POM121, POM121C, POM121L2,
POMP, POMT2, PON2, POP1, POP4, POR, POT1, POTEF, POU2AF1, POU2F1, POU2F2, POU4F1, PPAN, PPARD, PPARGC1A, PPAT, PPCDC, PPFIA3, PPFIBP1, PPFIBP2, PPHLN1, PPIA, PPIC, PPIF, PPIH,
PPM1A, PPM1B, PPM1D, PPM1F, PPM1G, PPM1H, PPM1M, PPM1N, PPP1CA, PPP1CB, PPP1CC, PPP1R10, PPP1R12B, PPP1R13L, PPP1R15A, PPP1R15B, PPP1R2, PPP1R26, PPP1R35, PPP1R3C, PPP1R3E, PPP1R7, PPP1R8, PPP1R9A, PPP1R9B,
PPP2CB, PPP2R2A, PPP2R3B, PPP2R5B, PPP2R5C, PPP4C, PPP4R2, PPP4R3B, PPP5C, PPP6R1, PPP6R2, PPP6R3, PPT2, PPWD1, PRAG1, PRC1, PRCP, PRDM10, PRDM11, PRDM2, PRDM4, PRDX1, PRDX2, PRDX4, PRDX5,
PRDX6, PRELID1, PRELID2, PREX1, PRH1, PRICKLE1, PRICKLE3, PRICKLE4, PRIM2, PRIMPOL, PRKAB1, PRKAB2, PRKACA, PRKCA, PRKCE, PRKCH, PRKCSH, PRKCZ, PRKD3, PRKDC, PRKRIP1, PRLHR, PRLR, PRMT2IP, PRMT5,
PRMT7, PRMT9, PRND, PROCR, PROSER3, PRPF18, PRPF3, PRPF38A, PRPSAP1, PRR13, PRR3, PRR4, PRR5, PRR5-ARHGAP8, PRRC2A, PRRC2C, PRRG1, PRRG2, PRRT1, PRRT1B, PRSS27, PRUNE2, PRXL2A, PSAT1, PSCA,
PSD, PSD3, PSKH1, PSMA3, PSMA5, PSMA7, PSMB1, PSMB9, PSMC1, PSMC2, PSMC3IP, PSMC6, PSMD1, PSMD13, PSMD14, PSMD3, PSMD4, PSMD6, PSMD7, PSMD8, PSMD9, PSME3, PSME4, PSMF1, PSMG4,
PSORS1C1, PSPC1, PSPH, PSRC1, PSTK, PTBP1, PTCD1, PTCD3, PTCH1, PTDSS1, PTDSS2, PTEN, PTER, PTGES2, PTGES3, PTGES3L, PTK2, PTK2B, PTK7, PTMA, PTOV1, PTP4A2, PTP4A3, PTPN11, PTPN12,
PTPN14, PTPN4, PTPRA, PTPRK, PTPRM, PTPRN, PTPRS, PTRH2, PTRHD1, PTTG1, PTTG1IP, PUM1, PUM2, PUM3, PURA, PUS1, PUS10, PUS3, PUS7, PUS7L, PWP1, PWWP2B, PWWP3A, PXDC1, PXK,
PXN, PXT1, PYCARD, PYCR1, PYCR2, PYGL, PYROXD1, PYURF, PYY, QDPR, QKI, QNG1, QPCTL, QRSL1, QSER1, QSOX1, QTMAN, R3HCC1, R3HCC1L, R3HDM2, RAB10, RAB11A, RAB11FIP2, RAB11FIP3, RAB11FIP4,
RAB11FIP5, RAB13, RAB14, RAB1B, RAB24, RAB26, RAB27A, RAB28, RAB31, RAB32, RAB37, RAB3C, RAB3GAP2, RAB3IL1, RAB42, RAB43, RAB6A, RAB7A, RAB8A, RABEP1, RABEP2, RABGAP1L, RABGGTA, RABGGTB, RABL2A,
RABL2B, RAD1, RAD17, RAD23B, RAD50, RAD51C, RAD54B, RAD9A, RAD9B, RADIL, RAF1, RALGAPA1, RALGDS, RALGPS1, RALGPS2, RALY, RAMAC, RAMP1, RAN, RANBP1, RANBP2, RANBP3, RAP1B, RAP1GAP, RAP2A,
RAP2B, RAP2C, RARA, RARS1, RARS2, RASAL2, RASD1, RASGRF1, RASIP1, RASL10B, RASL11A, RASSF7, RAVER1, RAVER2, RBAK, RBAK-RBAKDN, RBBP4, RBBP5, RBBP6, RBBP8, RBCK1, RBL1, RBM12, RBM17, RBM18,
RBM19, RBM23, RBM26, RBM28, RBM33, RBM34, RBM39, RBM45, RBM6, RBMS1, RBMX, RBMXL1, RBPJ, RBSN, RBX1, RC3H1, RCAN1, RCAN3, RCBTB2, RCC1, RCC2, RCHY1, RCL1, RCN1, RCN2,
RCOR1, RDH11, RDH14, RECQL5, REEP4, REEP5, REEP6, REL, RELB, RELCH, RELL1, REPIN1, REPS1, RERE, RESP18, RETREG2, RETSAT, REV1, REV3L, REX1BD, RFC1, RFC3, RFC4, RFESD, RFFL,
RFLNA, RFX1, RGCC, RGMB, RGN, RGPD8, RGS10, RGS12, RGS14, RGS3, RGS5, RHBDF2, RHBG, RHCE, RHOA, RHOB, RHOBTB2, RHOBTB3, RHOC, RHOF, RHOG, RHOT1, RHOT2, RIBC1, RIC1,
RIC8B, RIDA, RIF1, RILP, RIMOC1, RIN1, RING1, RINT1, RIOK1, RIOX1, RIPK1, RLF, RLIG1, RMC1, RMDN1, RMDN2, RMDN3, RMI1, RMI2, RMND5A, RMP64, RNASE11, RNASEH1, RNASEH2A, RNASEH2B,
RNASEH2C, RNASET2, RND1, RND2, RND3, RNF10, RNF103, RNF11, RNF113A, RNF114, RNF121, RNF122, RNF123, RNF126, RNF128, RNF13, RNF130, RNF138, RNF144B, RNF146, RNF149, RNF166, RNF169, RNF170, RNF185,
RNF187, RNF19B, RNF207, RNF213, RNF216, RNF220, RNF24, RNF34, RNF38, RNF41, RNF6, RNF8, RNH1, RNPC3, RNPEP, RNPEPL1, RNPS1, RO60, ROBO1, ROGDI, ROMO1, ROR1, RP2, RP9, RPA1,
RPA2, RPA3, RPAIN, RPAP1, RPAP2, RPAP3, RPE, RPF2, RPH3A, RPH3AL, RPL10, RPL10A, RPL11, RPL12, RPL13, RPL13A, RPL14, RPL15, RPL17, RPL17-C18orf32, RPL19, RPL22L1, RPL23, RPL23A, RPL24,
RPL27, RPL27A, RPL28, RPL29, RPL30, RPL31, RPL35, RPL35A, RPL36, RPL36A, RPL36A-HNRNPH2, RPL37, RPL37A, RPL38, RPL39, RPL4, RPL41, RPL5, RPL6, RPL7A, RPL7L1, RPL8, RPL9, RPLP0, RPLP2,
RPN2, RPP14, RPP21, RPRD1B, RPRM, RPS10, RPS10-NUDT3, RPS11, RPS12, RPS15, RPS15A, RPS17, RPS18, RPS19BP1, RPS2, RPS20, RPS21, RPS24, RPS26, RPS27, RPS27A, RPS27L, RPS28, RPS29, RPS3,
RPS4X, RPS5, RPS6, RPS6KA4, RPS6KB2, RPS7, RPS8, RPS9, RPSA, RPTOR, RPUSD2, RPUSD4, RRAD, RRAGA, RRAS, RRAS2, RRBP1, RREB1, RRM1, RRM2, RRM2B, RRN3, RRP1, RRP15, RRP1B,
RRP7A, RRS1, RSAD2, RSBN1, RSBN1L, RSL1D1, RSPH3, RSRC1, RSRC2, RSRP1, RSU1, RTCB, RTEL1, RTEL1-TNFRSF6B, RTKN2, RTL10, RTL8C, RTN4, RTN4IP1, RTN4RL1, RUBCN, RUFY1, RUNDC3A, RUNX1, RUSC1,
RUSF1, RWDD2B, RXFP3, RXFP4, RXRB, RYK, S100A1, S100A10, S100A11, S100A13, S100P, S100PBP, S1PR4, SAAL1, SAC3D1, SACK1H, SACM1L, SAE1, SALL2, SAMD15, SAMD3, SAMD4A, SAMD4B, SAMHD1, SANBR,
SAP30, SAP30BP, SAP30L, SAR1A, SAR1B, SARAF, SARDH, SARNP, SART1, SASS6, SAT1, SAT2, SATB2, SAXO1, SAYSD1, SBNO1, SBNO2, SCAF11, SCAI, SCAMP1, SCAMP4, SCAMP5, SCAND1, SCAPER, SCARA5,
SCARB1, SCARB2, SCFD1, SCG2, SCG3, SCG5, SCGN, SCML2, SCN1A, SCN2A, SCN9A, SCNM1, SCNN1A, SCNN1D, SCNN1G, SCO2, SCP2, SCRIB, SCRN2, SCRT1, SCYL2, SDAD1, SDC1, SDC2, SDC4,
SDCBP, SDCBP2, SDHA, SDHAF2, SDHAF3, SDHD, SDK1, SDK2, SEC13, SEC14L1, SEC14L5, SEC22A, SEC22B, SEC23A, SEC23B, SEC24A, SEC31A, SEC61A2, SEC62, SEC63, SEH1L, SELENBP1, SELENOI, SELENOM, SELENON,
SELENOP, SEM1, SEMA3B, SEMA3G, SEMA4B, SEMA4C, SEMA5B, SEMA6A, SEMA7A, SENP5, SENP6, SEPHS1, SEPTIN1, SEPTIN10, SEPTIN8, SEPTIN9, SERGEF, SERHL2, SERINC5, SERPINA1, SERPINA10, SERPINA11, SERPINA12, SERPINB6, SERPINB9,
SERPINF1, SERPINF2, SERPINH1, SERTAD1, SERTAD2, SERTAD3, SESN2, SETD2, SETD5, SETD6, SETDB2, SEZ6, SEZ6L2, SF1, SF3A2, SF3A3, SF3B6, SFPQ, SFT2D3, SFXN1, SGK1, SGK3, SGPL1, SGSM2, SGTA,
SH2B1, SH2B2, SH2D2A, SH2D3C, SH2D6, SH3BP2, SH3D19, SH3GL1, SH3GLB2, SH3KBP1, SH3RF2, SH3TC1, SH3YL1, SHANK2, SHARPIN, SHBG, SHC2, SHF, SHH, SHKBP1, SHLD2, SHLD3, SHMT1, SHOC1, SHOC2,
SHPK, SHPRH, SIAE, SIAH1, SIAH2, SIDT2, SIKE1, SINHCAF, SIRAL1, SIRAL2, SIRT1, SIRT3, SIRT6, SIRT7, SIVA1, SIX4, SIX5, SKIC2, SKIL, SKP1, SLAIN2, SLBP, SLC10A7, SLC11A2, SLC12A1,
SLC12A9, SLC13A3, SLC16A13, SLC16A3, SLC16A5, SLC17A2, SLC17A6, SLC17A9, SLC1A4, SLC1A5, SLC20A2, SLC22A11, SLC22A23, SLC22A31, SLC23A1, SLC24A1, SLC25A10, SLC25A12, SLC25A13, SLC25A15, SLC25A16, SLC25A19, SLC25A23, SLC25A25, SLC25A26,
SLC25A33, SLC25A36, SLC25A4, SLC25A40, SLC25A44, SLC25A5, SLC25A51, SLC26A2, SLC27A2, SLC27A5, SLC28A1, SLC29A1, SLC29A3, SLC2A13, SLC2A3, SLC2A4, SLC2A4RG, SLC2A6, SLC2A8, SLC30A1, SLC30A10, SLC30A3, SLC33A1, SLC33A2, SLC34A1,
SLC35A1, SLC35A3, SLC35B1, SLC35B2, SLC35B4, SLC35C1, SLC35D1, SLC35E1, SLC35E2B, SLC35F2, SLC35H1, SLC36A1, SLC37A3, SLC38A12, SLC38A2, SLC38A6, SLC38A7, SLC38A9, SLC39A11, SLC39A3, SLC39A4, SLC3A2, SLC40A1, SLC43A1, SLC43A2,
SLC44A1, SLC45A4, SLC49A3, SLC4A11, SLC4A2, SLC4A5, SLC4A7, SLC50A1, SLC51A, SLC51B, SLC5A3, SLC60A2, SLC66A1, SLC66A2, SLC6A12, SLC6A15, SLC71A2, SLC71A3P, SLC7A11, SLC7A5, SLC7A6, SLC7A6OS, SLC7A7, SLC8A2, SLC8B1,
SLC9A1, SLC9A5, SLIRP, SLMAP, SLU7, SLX4, SLX4IP, SLX9, SMAD2, SMAD3, SMAD5, SMAD6, SMAD7, SMARCA1, SMARCA4, SMARCA5, SMARCAL1, SMARCC2, SMARCD1, SMARCD2, SMARCD3, SMC1A, SMC2, SMC3, SMC6,
SMCO4, SMDT1, SMG1, SMG5, SMG6, SMG7, SMIM12, SMIM14, SMIM19, SMIM5, SMLR1, SMPD3, SMPD4, SMTN, SMURF1, SMURF2, SMYD4, SNAI1, SNAP23, SNAP47, SNAPC3, SNAPC5, SNAPIN, SNORC, SNRNP27,
SNRNP40, SNRNP48, SNRPA, SNRPB, SNRPB2, SNRPD1, SNRPD2, SNRPD3, SNRPE, SNRPF, SNTB1, SNTB2, SNTG1, SNUPN, SNX1, SNX13, SNX17, SNX18, SNX24, SNX25, SNX29, SNX3, SNX30, SNX4, SNX5,
SNX8, SNX9, SOCS1, SOCS2, SOCS3, SOCS4, SOCS5, SOCS6, SOD1, SOD2, SON, SORBS3, SORT1, SOS1, SOS2, SOWAHC, SOX12, SOX5, SOX6, SOX9, SP140L, SP2, SP3, SP5, SPA17,
SPACA6, SPAG16, SPAG4, SPATA13, SPATA17, SPATA2, SPATA20, SPATA33, SPATA6L, SPATS2L, SPC24, SPCS1, SPEF2, SPEN, SPG7, SPHK1, SPIN3, SPIN4, SPMIP6, SPNS1, SPON2, SPOP, SPOPL, SPOUT1, SPPL2A,
SPPL2B, SPR, SPRED1, SPRED2, SPRTN, SPRY4, SPRYD4, SPSB3, SPTAN1, SPTBN1, SPTBN4, SPTLC1, SQSTM1, SRA1, SRARP, SRC, SRCIN1, SREBF1, SREBF2, SREK1, SRFBP1, SRM, SRP19, SRP68, SRP9,
SRRD, SRRM2, SRRM3, SRRT, SRSF1, SRSF10, SRSF11, SRSF2, SRSF3, SRSF4, SRSF6, SRSF7, SRSF9, SRXN1, SS18L1, SSB, SSBP1, SSBP4, SSC4D, SSH3, SSNA1, SSR1, SSTR5, SSUH2, ST3GAL1,
ST3GAL5, ST6GAL1, ST6GALNAC4, ST6GALNAC6, ST7, STAG1, STAG2, STAM2, STAP2, STARD13, STARD3, STARD4, STARD6, STAT1, STAT3, STAT6, STAU1, STC2, STEAP1, STEAP1B, STEAP3, STIM1, STIP1, STK10, STK16,
STK17A, STK17B, STK24, STK25, STK26, STK3, STK35, STK38L, STK4, STK40, STMN1, STMN3, STMP1, STN1, STOM, STOML1, STPG1, STRBP, STRIP2, STRN4, STX10, STX12, STX16, STX16-NPEPL1, STX17,
STX18, STX1B, STX2, STX3, STX6, STX7, STXBP2, STXBP4, STXBP5L, STYXL1, SUB1, SUCLG2, SUCO, SUDS3, SUGCT, SUGP1, SUGP2, SULF2, SULT1A2, SULT2A1, SUMF1, SUMO1, SUPT20H, SUPT4H1, SUPT5H,
SURF1, SURF2, SURF6, SUSD6, SUZ12, SVIL, SVIP, SVOP, SWI5, SYCE3, SYDE1, SYMPK, SYN1, SYNCRIP, SYNDIG1L, SYNJ1, SYNM, SYP, SYPL1, SYT14, SYT4, SYT5, SYT8, SZRD1, TAB1,
TAB2, TACC3, TACO1, TADA3, TAF10, TAF11, TAF13, TAF1B, TAF1C, TAF1D, TAF2, TAF4, TAF5, TAF6, TAF7, TAF8, TAF9, TAFA2, TAGLN2, TAMM41, TAOK2, TAOK3, TAP1, TAPBP, TAPBPL,
TARBP2, TARS1, TARS2, TARS3, TAS2R14, TASOR2, TATDN1, TATDN3, TBC1D13, TBC1D14, TBC1D15, TBC1D16, TBC1D19, TBC1D2, TBC1D20, TBC1D22A, TBC1D5, TBC1D7, TBC1D8, TBCA, TBCB, TBCC, TBCCD1, TBCD, TBCK,
TBL1X, TBL1XR1, TBP, TBPL1, TBX3, TBX6, TCEA1, TCEA3, TCERG1, TCF12, TCF25, TCF3, TCF7L2, TCFL5, TCHP, TCIM, TCIRG1, TCP1, TCTA, TCTN1, TCTN3, TDG, TDP2, TDRD7, TDRKH,
TDRP, TEAD3, TEAD4, TECR, TEDC1, TEF, TEFM, TENM4, TENT2, TENT4A, TENT4B, TENT5A, TERF2, TERF2IP, TET1, TEX14, TEX2, TEX38, TF, TFAM, TFB2M, TFDP1, TFEB, TFPI, TFRC,
TGDS, TGFB1, TGFBI, TGFBR2, TGFBR3, TGIF1, TGIF2, TGIF2-RAB5IF, TGM2, TGM5, TGOLN2, TGS1, THADA, THAP1, THAP11, THAP6, THAP7, THEM4, THOC2, THOC3, THOC5, THOC6, THOP1, THUMPD1, THUMPD2,
TIAL1, TICAM2, TICRR, TIGD1, TIGD2, TIGD5, TIMM10, TIMM17A, TIMM21, TIMM22, TIMM23B, TIMM29, TIMM44, TIMM8B, TIMM9, TIMP2, TINF2, TIPE1, TIPIN, TIPRL, TIRAP, TJAP1, TJP1, TJP3, TK1,
TK2, TKFC, TKT, TLCD1, TLCD2, TLCD3B, TLCD4, TLCD4-RWDD3, TLE1, TLE2, TLE3, TLE5, TLE6, TLK1, TLK2, TLL2, TLNRD1, TM2D1, TM4SF5, TM7SF2, TM7SF3, TM9SF3, TM9SF4, TMA16, TMBIM1,
TMBIM4, TMBIM6, TMC6, TMC7, TMCC1, TMCO1, TMCO6, TMED1, TMED10, TMED2, TMED3, TMED7, TMED8, TMEM101, TMEM106A, TMEM106B, TMEM114, TMEM115, TMEM116, TMEM120B, TMEM121, TMEM126A, TMEM128, TMEM129, TMEM132A,
TMEM138, TMEM144, TMEM14B, TMEM14C, TMEM150B, TMEM165, TMEM167A, TMEM167B, TMEM170A, TMEM170B, TMEM175, TMEM177, TMEM179, TMEM179B, TMEM181, TMEM183A, TMEM184A, TMEM185B, TMEM186, TMEM192, TMEM198, TMEM200A, TMEM203, TMEM208, TMEM209,
TMEM214, TMEM219, TMEM220, TMEM222, TMEM223, TMEM238, TMEM242, TMEM245, TMEM248, TMEM250, TMEM255A, TMEM260, TMEM263, TMEM268, TMEM33, TMEM39B, TMEM41A, TMEM43, TMEM45A, TMEM45B, TMEM50A, TMEM60, TMEM63B, TMEM65, TMEM68,
TMEM69, TMEM70, TMEM79, TMEM82, TMEM91, TMEM98, TMOD3, TMPO, TMPRSS6, TMPRSS9, TMSB10, TMT1B, TMTC2, TMTC4, TMX2, TMX3, TNFAIP1, TNFAIP2, TNFAIP3, TNFAIP8, TNFRSF10A, TNFRSF10C, TNFRSF10D, TNFRSF12A, TNFRSF1A,
TNFRSF21, TNFSF4, TNIP1, TNIP2, TNK2, TNKS2, TNNI3K, TNPO1, TNPO2, TNRC18, TNRC6A, TNRC6B, TNRC6C, TNS1, TNS2, TOB1, TOB2, TOMM22, TOMM34, TOMM40L, TOMM5, TOMM6, TOMM7, TONSL, TOP2B,
TOP3B, TOP6BL, TOR1A, TOR1AIP1, TOR1AIP2, TOR4A, TP53, TP53I13, TP53INP1, TP53RK, TPBG, TPCN1, TPD52, TPD52L1, TPD52L2, TPGS1, TPGS2, TPH2, TPI1, TPK1, TPM1, TPM4, TPMT, TPP2, TPRG1L,
TPRKB, TPST1, TPX2, TRA2A, TRA2B, TRABD2A, TRADD, TRAF1, TRAF2, TRAF7, TRAIP, TRAM1, TRAPPC10, TRAPPC12, TRAPPC13, TRAPPC14, TRAPPC3, TRAPPC6B, TRAPPC8, TRAPPC9, TRDMT1, TREX1, TRIAP1, TRIB1, TRIB3,
TRIM11, TRIM13, TRIM15, TRIM23, TRIM24, TRIM26, TRIM27, TRIM28, TRIM33, TRIM35, TRIM36, TRIM44, TRIM46, TRIM47, TRIM50, TRIM67, TRIM74, TRIM8, TRIP10, TRIP11, TRIP4, TRIR, TRIT1, TRMT10C, TRMT112,
TRMT13, TRMT2A, TRMT5, TRMT6, TRMT61A, TRMT61B, TRMU, TRNAU1AP, TRNP1, TRNT1, TROAP, TRPC4AP, TRPC7, TRPM7, TRPT1, TRPV2, TRUB1, TSC1, TSC22D2, TSEN15, TSEN54, TSFM, TSG101, TSHR, TSKU,
TSLIG1, TSLIG3B, TSLIG3C, TSN, TSPAN10, TSPAN17, TSPAN3, TSPAN4, TSPAN9, TSR1, TSR3, TSSK3, TSSK6, TST, TSTD3P, TTC1, TTC12, TTC13, TTC19, TTC21A, TTC23, TTC27, TTC28, TTC3, TTC32,
TTC33, TTC4, TTC7A, TTC8, TTC9C, TTI2, TTL, TTLL1, TTLL11, TTLL12, TTLL13, TTLL4, TUBA1B, TUBA4A, TUBB, TUBB2A, TUBB3, TUBB4B, TUBG2, TUBGCP3, TUBGCP5, TUBGCP6, TUFM, TULP3, TVP23B,
TVP23C, TWF1, TXLNA, TXLNG, TXNDC12, TXNDC15, TXNDC17, TXNDC9, TXNIP, TXNL1, TXNRD1, TXNRD2, TYMP, TYMS, TYRO3, TYSND1, TYW5, U2AF2, UACA, UAP1, UBA1, UBA2, UBA5, UBA52, UBA6,
UBAC1, UBALD1, UBAP2, UBAP2L, UBASH3B, UBB, UBC, UBE2A, UBE2B, UBE2D1, UBE2D2, UBE2D3, UBE2E1, UBE2E3, UBE2F, UBE2F-SCLY, UBE2G2, UBE2H, UBE2J1, UBE2J2, UBE2K, UBE2L3, UBE2M, UBE2O, UBE2Q1,
UBE2Q2, UBE2V2, UBE2Z, UBE3A, UBE3B, UBE3C, UBE3D, UBE4B, UBFD1, UBL7, UBQLN4, UBR3, UBR4, UBR5, UBTD1, UBTF, UBXN1, UBXN11, UBXN2A, UBXN2B, UBXN4, UBXN6, UCHL3, UCHL5, UCP2,
UEVLD, UGCG, UGDH, UGGT1, UGT2A3, UGT2B10, UGT2B4, UGT2B7, UHRF1, UIMC1, ULK3, UMAD1, UMPS, UNC13A, UNC45A, UNC50, UNC79, UNC80, UNKL, UPF1, UPP1, UPP2, UQCC1, UQCC2, UQCC3,
UQCC4, UQCC5, UQCC6, UQCRC1, UQCRQ, URB2, UROD, UROS, USB1, USE1, USF2, USH1G, USHBP1, USP1, USP11, USP12, USP14, USP15, USP18, USP19, USP21, USP22, USP24, USP28, USP3,
USP30, USP34, USP36, USP39, USP40, USP42, USP47, USP54, USP6NL, USP7, USP8, USP9X, UTP11, UTP14A, UTP15, UTP3, UTP4, UTS2B, UVRAG, UVSSA, UXS1, VAC14, VAMP1, VAMP4, VAMP8,
VAPA, VARS2, VASN, VASP, VBP1, VCF2, VDAC1, VEGFA, VEZF1, VGF, VIL1, VIP, VIPAS39, VIRMA, VKORC1, VLDLR, VMA12, VMP1, VNN3P, VPS11, VPS13B, VPS13D, VPS16, VPS25, VPS26B,
VPS28, VPS29, VPS33A, VPS33B, VPS35, VPS37A, VPS37D, VPS51, VPS52, VPS54, VPS72, VPS8, VRK1, VRK2, VRK3, VRTN, VSIG10, VTI1A, VTN, VWA5B2, VWA7, VWA8, VWC2L, VWCE, WAC,
WARS2, WAS, WASF1, WASHC2A, WASHC2C, WASHC4, WASHC5, WASL, WBP1, WDCP, WDFY1, WDFY2, WDFY3, WDHD1, WDR1, WDR11, WDR18, WDR24, WDR25, WDR26, WDR31, WDR35, WDR36, WDR43, WDR45,
WDR45B, WDR47, WDR59, WDR6, WDR7, WDR70, WDR73, WDR74, WDR75, WDR81, WDR83, WDR83OS, WDR91, WDR93, WEE1, WHR1, WIPF2, WIPI1, WIPI2, WIZ, WNK4, WRAP53, WRNIP1, WSB1, WSB2,
WTAP, WTIP, WWC1, XAB2, XBP1, XKR9, XPC, XPO1, XPO4, XPO5, XPO6, XRCC3, XRCC4, XRN1, XTBD1, XYLB, YAF2, YAP1, YARS1, YBX1, YBX3, YDJC, YES1, YIF1A, YIPF1,
YIPF2, YIPF3, YIPF6, YKT6, YLPM1, YME1L1, YOD1, YPEL1, YTHDC1, YTHDC2, YTHDF1, YWHAG, YWHAQ, YY1, ZBBX, ZBED11, ZBED6, ZBED8, ZBED8L, ZBTB1, ZBTB10, ZBTB14, ZBTB18, ZBTB2, ZBTB21,
ZBTB22, ZBTB24, ZBTB25, ZBTB34, ZBTB35, ZBTB37, ZBTB38, ZBTB4, ZBTB40, ZBTB41, ZBTB42, ZBTB43, ZBTB45, ZBTB46, ZBTB5, ZBTB7A, ZC3H11A, ZC3H12A, ZC3H12D, ZC3H14, ZC3H3, ZC3H4, ZC3H6, ZC3H7A, ZC3H7B,
ZC3H8, ZC3HAV1, ZC3HC1, ZC4H2, ZCCHC10, ZCCHC14, ZCCHC17, ZCCHC2, ZCCHC4, ZCCHC7, ZCWPW1, ZCWPW2, ZDHHC12, ZDHHC18, ZDHHC20, ZDHHC4, ZDHHC6, ZDHHC7, ZDHHC9, ZFAND1, ZFAND2B, ZFAND4, ZFAND6, ZFHX3, ZFP14,
ZFP36, ZFP36L1, ZFP62, ZFP82, ZFP90, ZFPL1, ZFR, ZFX, ZFYVE16, ZFYVE21, ZFYVE26, ZFYVE27, ZFYVE28, ZGPAT, ZHX1, ZHX1-C8orf76, ZHX2, ZKSCAN2, ZKSCAN3, ZKSCAN7, ZKSCAN8, ZMAT1, ZMAT2, ZMIZ1, ZMYM4,
ZMYM5, ZMYND11, ZNF106, ZNF117, ZNF121, ZNF142, ZNF143, ZNF148, ZNF165, ZNF174, ZNF180, ZNF184, ZNF185, ZNF19, ZNF195, ZNF2, ZNF20, ZNF202, ZNF207, ZNF211, ZNF212, ZNF213, ZNF217, ZNF226, ZNF23,
ZNF232, ZNF234, ZNF248, ZNF253, ZNF256, ZNF26, ZNF267, ZNF268, ZNF274, ZNF28, ZNF280C, ZNF280D, ZNF282, ZNF284, ZNF286A, ZNF292, ZNF296, ZNF3, ZNF304, ZNF317, ZNF318, ZNF319, ZNF320, ZNF326, ZNF329,
ZNF33B, ZNF34, ZNF345, ZNF350, ZNF354B, ZNF362, ZNF37A, ZNF385A, ZNF394, ZNF396, ZNF397, ZNF398, ZNF410, ZNF417, ZNF420, ZNF425, ZNF426, ZNF431, ZNF432, ZNF438, ZNF445, ZNF446, ZNF45, ZNF451, ZNF460,
ZNF461, ZNF468, ZNF473, ZNF48, ZNF480, ZNF484, ZNF487, ZNF490, ZNF491, ZNF496, ZNF500, ZNF503, ZNF507, ZNF514, ZNF517, ZNF524, ZNF526, ZNF528, ZNF540, ZNF543, ZNF550, ZNF551, ZNF554, ZNF555, ZNF569,
ZNF57, ZNF570, ZNF572, ZNF573, ZNF574, ZNF579, ZNF580, ZNF581, ZNF583, ZNF587, ZNF589, ZNF593, ZNF597, ZNF600, ZNF606, ZNF609, ZNF611, ZNF620, ZNF621, ZNF622, ZNF623, ZNF627, ZNF628, ZNF629, ZNF638,
ZNF641, ZNF644, ZNF646, ZNF649, ZNF654, ZNF658, ZNF664, ZNF668, ZNF672, ZNF684, ZNF695, ZNF700, ZNF706, ZNF707, ZNF71, ZNF721, ZNF737, ZNF747, ZNF76, ZNF765, ZNF766, ZNF77, ZNF771, ZNF773, ZNF775,
ZNF776, ZNF778, ZNF780A, ZNF782, ZNF786, ZNF787, ZNF790, ZNF791, ZNF800, ZNF821, ZNF83, ZNF830, ZNF837, ZNF84, ZNF841, ZNF843, ZNF862, ZNF878, ZNF879, ZNFX1, ZNG1C, ZNG1E, ZNHIT3, ZNHIT6, ZNRF1,
ZNRF2, ZNRF3, ZPR1, ZSCAN10, ZSCAN12, ZSCAN16, ZSCAN2, ZSCAN21, ZSCAN30, ZSCAN31, ZSCAN32, ZSCAN9, ZSWIM6, ZSWIM7, ZWILCH, ZYX, ZZEF1, ZZZ3
